ADEL
Caenorhabditis elegans, WormBase anatomy annotations

Anterior deirid, sensory neuron, dopaminergic

Identifier: WBbt:0004009
Parent terms: is a ADE; is a head neuron; is a embryonic cell

Genes expressed here (51):
- tba-9 (Tubulin alpha chain): WBPaper00036195 | enriched, WBPaper00061340; WBPaper00065841
- che-3 (Cytoplasmic dynein 2 heavy chain 1): WBPaper00004136 | enriched, WBPaper00061340; WBPaper00065841
- mapk-15 (Mitogen-activated protein kinase 15): WBPaper00051560; WBPaper00052965; WBPaper00053550 | enriched, WBPaper00061340; WBPaper00065841
- asic-1 (Degenerin-like protein asic-1): WBPaper00032385; WBPaper00064563 | enriched, WBPaper00061340; WBPaper00065841
- snf-3 (Sodium- and chloride-dependent betaine transporter): WBPaper00044443
- unc-103 (Cyclic nucleotide-binding domain-containing protein;Potassium voltage-gated channel unc-103): WBPaper00005799
- cat-2 (Biopterin-dependent aromatic amino acid hydroxylase family profile domain-containing protein;Tyrosine 3-monooxygenase): WBPaper00003844; WBPaper00006021 | enriched, WBPaper00061340; WBPaper00065841
- dat-1 (Sodium-dependent dopamine transporter): WBPaper00004653; WBPaper00026637; WBPaper00031346; 2 more | enriched, WBPaper00061340; WBPaper00065841
- ida-1 (Receptor-type tyrosine-protein phosphatase-like ida-1): WBPaper00004433 | enriched, WBPaper00061340
- nlg-1 (Carboxylesterase type B domain-containing protein;Neuroligin-1): WBPaper00055922 | enriched, WBPaper00065841
- che-2 (WD_REPEATS_REGION domain-containing protein): enriched, WBPaper00061340; WBPaper00065841 | uncertain, WBPaper00003761
- mir-124 (ncRNA): WBPaper00035973
- ncr-1 (NPC intracellular cholesterol transporter 1 homolog 1): WBPaper00024550
- gpa-14 (Guanine nucleotide-binding protein alpha-14 subunit): WBPaper00003465
- acr-16 (Acetylcholine receptor subunit alpha-type acr-16): uncertain, WBPaper00028761
- zfh-2 (Zinc Finger and Homeobox;Zinc finger homeobox protein 4;Zinc finger protein): WBPaper00060123 | enriched, WBPaper00065841
- sulp-2 (STAS domain-containing protein): WBPaper00025075
- gpa-18 (G Protein, Alpha subunit): WBPaper00060815
- osm-6 (Intraflagellar transport protein 52 C-terminal domain-containing protein): WBPaper00002980 | enriched, WBPaper00061340; WBPaper00065841
- ilys-5 (lysozyme): uncertain, WBPaper00049981
- sri-18 (Serpentine Receptor, class T): WBPaper00053510
- egl-36 (Potassium voltage-gated channel protein egl-36): WBPaper00002851
- exc-7 (RRM domain-containing protein): WBPaper00058767
- efhc-1 (DM10 domain-containing protein): WBPaper00056339 | enriched, WBPaper00061340; WBPaper00065841
- tyra-3 (G-protein coupled receptors family 1 profile domain-containing protein): WBPaper00031303
- egl-43 (Zinc finger protein egl-43): WBPaper00003422 | enriched, WBPaper00061340; WBPaper00065841
- ocr-2 (Ion transport domain-containing protein): WBPaper00060815 | enriched, WBPaper00065841
- trp-4 (Ion transport domain-containing protein): WBPaper00060815 | enriched, WBPaper00061340; WBPaper00065841
- bas-1 (Aromatic-L-amino-acid decarboxylase): WBPaper00024422; WBPaper00060815 | enriched, WBPaper00061340; WBPaper00065841
- cam-1 (Tyrosine-protein kinase receptor cam-1): WBPaper00003851
- unc-62 (Homeobox protein unc-62): WBPaper00060123 | enriched, WBPaper00061340
- lin-41 (Protein lin-41): WBPaper00061922
- daf-7 (Dauer larva development regulatory growth factor daf-7): WBPaper00045859 | enriched, WBPaper00065841
- npr-6 (G-protein coupled receptors family 1 profile domain-containing protein): WBPaper00055565
- unc-9 (Innexin;Innexin unc-9): WBPaper00034741
- dop-2 (Dopamine receptor 2): WBPaper00006021 | enriched, WBPaper00065841
- ceh-40 (Homeobox protein ceh-40): WBPaper00042519
- dyf-11 (TRAF3-interacting protein 1): WBPaper00031483 | enriched, WBPaper00061340; WBPaper00065841
- atat-2 (Alpha-tubulin N-acetyltransferase 2): WBPaper00037771 | enriched, WBPaper00065841
- inx-7 (Innexin;Innexin-7): WBPaper00034741
- octr-1 (G-protein coupled receptors family 1 profile domain-containing protein): WBPaper00031303
- tsp-17 (Tetraspanin-17): WBPaper00046082
- ceh-20 (Homeobox protein ceh-20): WBPaper00042519; WBPaper00060123
- che-7 (Innexin): WBPaper00034741
- ceh-43 (Homeobox domain-containing protein;Homeobox protein ceh-43): WBPaper00060123 | enriched, WBPaper00065841
- exp-1 (Gamma-aminobutyric acid receptor exp-1): WBPaper00006173 | enriched, WBPaper00065841
- hlh-13 (Helix-loop-helix protein 13): WBPaper00045920; WBPaper00045923 | enriched, WBPaper00061340
- cat-1 (Major facilitator superfamily (MFS) profile domain-containing protein): WBPaper00003348 | enriched, WBPaper00061340; WBPaper00065841
- srb-16 (Serpentine receptor class beta-16): WBPaper00051449 | uncertain, WBPaper00053510
- pdf-1 (Pigment dispersing factor homolog pdf-1): WBPaper00035124; WBPaper00060815
- frpr-7 (G-protein coupled receptors family 1 profile domain-containing protein): WBPaper00055565

Genes expressed here: WBPaper00060123 (13):
- ceh-100 (Homeobox domain-containing protein)
- ceh-21 (Homeobox protein ceh-21)
- ceh-30 (Homeobox protein ceh-30)
- ceh-38 (Homeobox protein ceh-38;One cut domain family member)
- ceh-39 (Homeobox protein ceh-39)
- ceh-41 (Homeobox domain-containing protein)
- ceh-44 (Homeobox protein cut-like ceh-44)
- ceh-48 (One cut domain family member)
- ceh-58 (Homeobox domain-containing protein)
- ceh-74 (Homeobox domain-containing protein)
- ceh-82 (Homeobox domain-containing protein)
- ceh-88 (Homeobox domain-containing protein)
- ceh-89 (Homeodomain-only protein)

Genes expressed here: enriched, WBPaper00061340 (209):
nssp-56 zig-8 pghm-1 ccdc-149 Y51H7C.3 pag-3 tmem-17 nssp-16 srsx-30 mab-21 bug-1 ceh-13 pgp-11 K08A2.2 sbt-1 ccz-1 unc-86 dod-19 gpc-2 grd-12 H10D18.1 C35D10.12 pmp-3 F18A11.5 jbts-14
dct-12 svop-1 fat-1 aqp-12 F56F10.2 dyf-7 F23C8.7 Y67A10A.7 tor-2 calf-1 tmem-231 ceph-41 C13F10.1 arl-13 F07B10.4 klp-7 cah-5 F26A1.4 C09H10.9 C26G2.2 F48E3.9 Y37D8A.3 djr-1.2 prg-2 eva-1
cls-1 C18E3.3 H01G02.3 vhp-1 K11H12.7 scpl-1 hil-7 coel-1 C46H11.10 F32B4.5 lgc-12 unc-18 C29H12.6 jnk-1 xbx-1 F08G12.5 nssp-91 flp-21 dyf-19 gly-12 kola-3 mksr-1 lntl-1 T07D4.2 dyf-17
tppp-1 egl-38 dma-1 ZK287.1 mcp-1 M01D1.12 EGAP2.2 ZK867.2 rip-1 viro-2 cutl-24 F44E2.10 rab-28 bbs-4 cutl-15 daf-19 magu-3 famh-161 F55G1.15 egl-21 pie-1 C43H6.6 unc-53 Y54G2A.26 C31H5.5
C02B10.3 cfh-1 best-22 pgp-4 C27B7.9 B0222.15 nas-13 F53B1.3 nphp-1 ceh-14 vab-7 mltn-2 rga-6 rund-1 tmyb-1 C35E7.2 ttbk-8.2 F13E9.11 wdr-31 F39H12.3 nssp-65 mks-2 rig-5 W03G11.4 Y57A10C.9
R01H2.8 F39B2.3 F15G9.1 rimb-1 ilys-4 F26F12.2 msa-1 F49C5.7 nlp-56 C35D6.3 T16G1.18 egl-13 mks-1 flp-5 C25B8.8 K01A2.10 Y113G7B.11 asp-4 pct-1 C04B4.4 nlr-1 arl-3 max-1 Y50C1A.2 F58H1.5
xbx-4 srsx-16 F55G11.2 talp-3 col-68 lron-3 mksr-2 daf-10 C17E4.1 T02G5.3 che-10 R12B2.8 F29A7.8 F09E10.1 fbxa-107 F54B3.4 F53G12.4 ric-4 K01A12.4 rpi-2 C47E8.11 ptl-1 cank-26 T05F1.2 shk-1
F58E2.5 T04A6.1 F41E7.9 T10B5.4 fbxb-69 F54E4.3 dylt-2 F17E9.16 mbr-1 lin-31 Y54E10BL.3 cnx-1 cutl-6 Y17D7B.10 tctn-1 Y47H10A.2 Y22D7AL.4 nssp-82 F01E11.3 Y57G11B.6 K07C11.10 tmem-107 Y49E10.16 T01D3.3 Y106G6G.2
col-144 pals-8 C35E7.11 dzpr-1 ugt-50 R07E5.17 ZK813.5 marc-4 C28C12.1

Genes expressed here: enriched, WBPaper00061340; WBPaper00065841 (74):
AH9.6 arrd-23 ast-1 bbs-1 bbs-2 bbs-5 bbs-8 bbs-9 C01G5.25 C04A11.2 C05D9.4 C06C3.3 C27A2.8 C33A12.4 ccep-290 che-11 che-13 cla-1 del-2 del-3 dyf-1 dyf-13 dyf-18 dyf-2 dyf-3
dyf-5 dyf-6 egl-23 F09E10.7 F47G4.5 F58H7.1 F59B10.2 F59F3.6 flp-33 fmi-1 fmil-1 gasr-8 hot-4 ift-139 ift-20 ift-74 ift-81 ifta-1 ifta-2 lgc-20 lgc-41 lon-2 madf-5 maph-9 mgl-1
mks-3 mks-5 mks-6 nlp-10 nphp-4 nssp-73 osm-1 osm-12 osm-5 ptrg-1 R11G1.1 sdz-26 ser-6 syd-1 tbb-4 tbx-2 tmem-218 twk-3 twnk-1 wdr-60 Y102A11A.9 Y97E10AL.1 ZC13.2 zchc-1A

Genes expressed here: enriched, WBPaper00065841 (206):
syd-9, F35D11.1, gar-3, src-1, lhpp-1, sre-6, F02C12.1, ZK121.2, C29F7.11, T19D7.5, acr-20, R11G1.7, M110.8, AH9.4, nekl-4, nlp-71, mab-23, R12G8.1, nlp-69, nssp-86, ZK688.1, R10F2.4, K09F5.6, nhx-4, nlp-79,
lgc-58, acc-3, amt-3, Y17D7C.9, acc-2, lron-15, F36D4.1, shc-2, T08G11.3, best-23, Y37A1A.3, ZK757.2, hot-9, B0205.14, lgc-10, C09D4.1, twk-43, wrt-9, alr-1, ace-1, nssp-67, F54C9.7, lin-39, cil-7, cat-4,
die-1, twk-17, gcy-37, F40G12.2, glb-20, smd-1, shw-1, flp-4, scl-10, lgc-53, drn-1, irk-3, twk-25, flp-12, R10E12.2, kin-32, snt-2, cdkl-1, gnrr-2, C34C6.3, F32D1.3, F23C8.13, F46F2.4, K07H8.9, C50C3.5,
K10C2.2, F02C12.2, paf-1, cyp-33C12, sams-4, txt-13, lad-2, lgc-54, T13H5.1, inx-19, rabr-2, ctdh-1, acs-24, iglr-3, nphp-2, ZK652.8, cpna-4, osta-1, twk-46, C40H1.8, nssp-68, glam-3, nlp-55, F59G1.4, nlp-68,
C45G9.11, tmem-189, zyx-1, qdpr-1, F09E10.6, frpr-16, K08F8.7, hst-3.2, ten-1, igcm-4, fbxc-41, ptp-8, irk-2, che-12, nhr-67, ttll-11, C09E7.10, nlp-45, gar-1, cdh-12, set-11, znf-474, F36G3.3, nssp-28, srab-12,
lgc-9, C29F7.1, F56F3.7, F46B3.2, M117.4, T21C9.11, sri-46, cyp-23A1, R11F4.2, frpr-9, lge-1, cca-1, T02C1.1, efn-2, CD4.1, ctsa-2, nekl-1, glb-4, Y64G10A.7, C06E7.2, vab-3, exp-2, nca-2, dmsr-3, tph-1,
gap-3, C50B8.5, F53A2.1, lag-2, amt-2, C45G9.14, H10D18.5, pugs-2, glb-28, gogo-1, Y45G5AM.6, F45H10.5, ZK185.2, F36D4.4, C05G5.5, ZC404.15, H35N09.1, cbp-3, nlp-88, scd-2, mgl-2, aqp-6, hot-2, viln-1, kvs-5,
mca-2, F18G5.6, T24F1.4, flp-9, glb-14, maf-1, nssp-10, mec-9, R10E11.5, F36G3.1, lst-5, C08F8.6, npr-1, F49E12.8, Y37E11AL.1, lgc-49, sto-2, F56F11.1, fkh-8, nssp-2, cat-6, sri-45, tiam-1, egl-2, T14B4.8,
C08F8.16, ZC449.8, F13E6.2, ZK757.10, T19C3.3, clc-7
